Organism: Homo sapiens
Source: Orphanet rare diseases and associated genes

Associated genes (1):
- RHOH (ras homolog family member H): disease-causing germline mutation(s) (loss of function), PMID:22850876

Disease: T-cell immunodeficiency with epidermodysplasia verruciformis
A rare primary immunodeficiency characterized by increased susceptibility to infection by human papillomavirus, presenting in childhood with disseminated flat wart-like cutaneous lesions. Burkitt lymphoma has also been reported. Whilst total T-cell counts are normal, there is impaired TCR signaling, profound peripheral naive T-cell lymphopenia with memory T-cells displaying an exhaustion phenotype.
Identifier: ORPHA:324294
Parent terms: is a Genetic susceptibility to infections due to particular pathogens; is a Combined immunodeficiency with normal B cells and normal immunoglubulins; is a Non-severe combined immunodeficiency
